nuclear pore
Mus musculus, Gene Ontology annotations

A protein complex providing a discrete opening in the nuclear envelope of a eukaryotic cell, where the inner and outer nuclear membranes are joined.

Identifier: GO:0005643
Synonyms: NPC; nuclear pore complex; nucleopore
Parent terms: is a nuclear protein-containing complex; part of nuclear envelope
Child terms with annotated genes: nuclear pore outer ring (10); nuclear pore inner ring (2); nuclear pore central transport channel (7); nuclear pore cytoplasmic filaments (4); nuclear pore nuclear basket (13); nuclear pore transmembrane ring (1); nucleoplasmic side of nuclear pore (1); cytoplasmic side of nuclear pore (1)
Aspect: cellular component
Evidence codes: IBA biological aspect of ancestor; IDA direct assay; IEA electronic annotation; ISO sequence orthology; ISS sequence or structural similarity; NAS non-traceable author statement

Genes annotated directly (44):
- Aaas (achalasia, adrenocortical insufficiency, alacrimia): part of, NAS PMID:12791264; ISO; IBA; IEA
- Ahctf1 (AT hook containing transcription factor 1): colocalizes with, ISS; IEA; ISO | part of, NAS PMID:12791264; IEA
- Bicd2 (BICD cargo adaptor 2): part of, ISS; IEA; ISO
- Gle1 (GLE1 RNA export mediator): part of, NAS PMID:12791264; IEA
- Kpna4 (karyopherin subunit alpha 4): is active in, ISO | part of, ISO
- Ndc1 (NDC1 transmembrane nucleoporin): part of, NAS PMID:12791264; IDA (part of spermatocyte) PMID:24045954; IEA; ISO
- Nup107 (nucleoporin 107): part of, NAS PMID:12791264; IEA; ISS; ISO
- Nup133 (nucleoporin 133): part of, NAS PMID:12791264; IDA PMID:18539113; IEA; ISO; 1 more
- Nup153 (nucleoporin 153): part of, NAS PMID:12791264; IBA; IEA; ISO
- Nup155 (nucleoporin 155): part of, NAS PMID:12791264; IEA
- Nup160 (nucleoporin 160): part of, IDA PMID:11564755; IDA PMID:11684705; NAS PMID:12791264; IBA; 2 more
- Nup188 (nucleoporin 188): part of, NAS PMID:12791264; IEA
- Nup210 (nucleoporin 210): part of, NAS PMID:12791264; IBA; IEA; ISO PMID:10469352
- Nup214 (nucleoporin 214): part of, NAS PMID:12791264; IBA; IEA
- Nup35 (nucleoporin 35): part of, NAS PMID:12791264; IEA
- Nup37 (nucleoporin 37): part of, NAS PMID:12791264; IEA
- Nup42 (nucleoporin 42): part of, NAS PMID:12791264; IEA
- Nup43 (nucleoporin 43): part of, NAS PMID:12791264; IEA
- Nup50 (nucleoporin 50): part of, IDA (part of fibroblast) PMID:10891500; NAS PMID:12791264; IEA; IBA; 1 more
- Nup54 (nucleoporin 54): part of, NAS PMID:12791264; IEA; ISO
- Nup58 (nucleoporin 58): part of, NAS PMID:12791264; IEA; IBA; ISO
- Nup62 (nucleoporin 62): part of, NAS PMID:12791264; IDA PMID:1915419; IEA; ISO; 1 more
- Nup85 (nucleoporin 85): part of, NAS PMID:12791264; IEA
- Nup88 (nucleoporin 88): part of, NAS PMID:12791264; ISO; IBA; IEA
- Nup93 (nucleoporin 93): part of, NAS PMID:12791264; IEA; ISS; IBA; 1 more
- Nxf1 (nuclear RNA export factor 1): part of, IDA PMID:11579093; IEA
- Nxt1 (NTF2-related export protein 1): part of, IDA PMID:11579093
- Parp11 (poly (ADP-ribose) polymerase family, member 11): part of, ISO; IEA
- Pom121 (nuclear pore membrane protein 121): part of, NAS PMID:12791264; IBA; IEA; ISO
- Rae1 (ribonucleic acid export 1): part of, NAS PMID:12791264; IBA; IEA
- Ran (RAN, member RAS oncogene family): part of, IBA; ISO
- Ranbp17 (RAN binding protein 17): part of, IBA; IEA
- Ranbp2 (RAN binding protein 2): part of, NAS PMID:12791264; NAS PMID:27160050; ISS; IBA; 2 more
- Rangap1 (RAN GTPase activating protein 1): part of, NAS PMID:27160050; ISO
- Sec13 (SEC13 homolog, nuclear pore and COPII coat complex component): part of, NAS PMID:12791264; IEA; ISO
- Seh1l (SEH1-like (S. cerevisiae): part of, NAS PMID:12791264; IEA
- Senp2 (SUMO/sentrin specific peptidase 2): part of, ISS; IEA; ISO
- Tpr (translocated promoter region, nuclear basket protein): part of, IDA PMID:12513910; NAS PMID:12791264; ISS; IBA; 2 more
- Ube2i (ubiquitin-conjugating enzyme E2I): part of, NAS PMID:27160050
- Vps4a (vacuolar protein sorting 4A): part of, NAS PMID:16505166
- Vps4b (vacuolar protein sorting 4B): part of, NAS PMID:16505166
- Xpc (xeroderma pigmentosum, complementation group C): part of, ISO; IEA
- Xpo7 (exportin 7): part of, IBA; IEA; ISO
- Xpot (exportin, tRNA (nuclear export receptor for tRNAs)): colocalizes with, ISO | part of, IBA

Genes annotated directly: part of, IBA (7):
Ranbp3, Ranbp1, Ranbp3l, Rasl2-9, Nup210l, Xpo4, Pom121l2

Genes annotated directly: part of, ISO (4):
- Eif5a (eukaryotic translation initiation factor 5A)
- Chmp4b (charged multivesicular body protein 4B)
- Lbr (lamin B receptor)
- Kpnb1 (karyopherin subunit beta 1)

Genes annotated directly: part of, IEA; ISO (11):
Chmp2b, Nup205, Chmp1a, Nup98, Chmp5, Chmp3, Chmp4c, Chmp2a, Chmp6, Chmp1b, Chmp7

Genes annotated directly: part of, IEA (12):
Cetn2, Cetn3, Eny2, Mcm3ap, Mvp, Nup62cl, Nutf2, Nxf2, Nxf3, Pcid2, Snupn, Tnks

Further genes annotated to more specific terms (4):
- Mad1l1 (MAD1 mitotic arrest deficient 1-like 1)
- Nxt2 (nuclear transport factor 2-like export factor 2)
- Mad2l1 (MAD2 mitotic arrest deficient-like 1)
- Zc3hc1 (zinc finger, C3HC type 1)
